head morphogenesis
Xenopus laevis, Gene Ontology annotations

The process in which the anatomical structures of the head are generated and organized. The head is the anterior-most division of the body.

Identifier: GO:0060323
Parent terms: is a anatomical structure morphogenesis; part of body morphogenesis; part of head development
Aspect: biological process
Evidence codes: IDA direct assay; IEA electronic annotation; IMP mutant phenotype; ISS sequence or structural similarity

Genes annotated directly (5):
- ankrd11.L (ankyrin repeat domain 11 L homeolog): acts upstream of or within, IEA
- ankrd11.S (ankyrin repeat domain 11 S homeolog): acts upstream of or within, IEA
- edil3.L (EGF like repeats and discoidin domains 3 L homeolog): acts upstream of or within, IMP PMID:20823067
- igf2.L (insulin like growth factor 2 L homeolog): acts upstream of or within, ISS
- igf2.S (insulin like growth factor 2 S homeolog): acts upstream of or within, IDA PMID:11709186
